RGS19 (Homo sapiens): relations recorded in curated interaction databases

RGS19 interacts with ALPP (IntAct/BioGRID) [PMID 32296183]; CATSPER1 (IntAct/BioGRID) [PMID 32296183]; CCDC88A (IntAct) [PMID 8524874]; CD177 (IntAct) [PMID 21193407]; CFTR (IntAct) [PMID 31324722]; CNPY3 (BioGRID) [PMID 36966971]; CSNK2A1 (HPRD) [PMID 10760275]; CSNK2A2 (HPRD) [PMID 10760275]; CYP2S1 (IntAct/BioGRID) [PMID 28514442]; ESR1 (IntAct/BioGRID) [PMID 31527615]; ESR2 (BioGRID) [PMID 29509190]; GCH1 (BioGRID) [PMID 19294699]; GDE1 (HPRD) [PMID 10760272]; GIPC1 (BIND/BioGRID/HPRD) [PMID 11251075, 11956658, 23145131]; GNAI1 (BioGRID/HPRD) [PMID 8986788, 10364213]; GNAI2 (IntAct/BioGRID/HPRD) [PMID 8524874, 8986788]; GNAI3 (BioGRID/HPRD) [PMID 8524874, 8986788, 10364213, 16293724]; GNAO1 (BioGRID/HPRD) [PMID 8986788, 10364213]; GNAZ (BioGRID/HPRD) [PMID 8986788, 10906137]; HINT1 (BioGRID) [PMID 17126529]; HOXA1 (IntAct/BioGRID) [PMID 32296183]; KRTAP5-6 (IntAct/BioGRID) [PMID 32296183]; LCE4A (IntAct/BioGRID) [PMID 32296183]; MAPK1 (HPRD) [PMID 10993892]; MAPK6 (IntAct/BioGRID) [PMID 21900206].
RGS19 interacts with MZT1 (IntAct/BioGRID) [PMID 26496610]; NTRK1 (BioGRID) [PMID 11251075]; NUFIP2 (IntAct/BioGRID) [PMID 32296183]; OPRL1 (HPRD) [PMID 11090272]; OSTM1 (BioGRID/HPRD) [PMID 12826607]; OTX1 (IntAct/BioGRID) [PMID 32296183]; POU4F2 (IntAct/BioGRID) [PMID 32296183]; PRKCA (HPRD) [PMID 10760275]; PSMA1 (IntAct/BioGRID) [PMID 32296183]; RGS20 (IntAct/BioGRID) [PMID 28514442, 33961781]; SLC39A7 (BioGRID) [PMID 33961781]; TGFBR1 (BIND/HPRD) [PMID 15761153]; VASN (IntAct/BioGRID) [PMID 32296183].
RGS19 is in a complex with GIPC1 (CORUM) [PMID 11251075]; NTRK1 (CORUM) [PMID 11251075].